Gene list: DG(18:4(6Z,9Z,12Z,15Z)/18:3(9Z,12Z,15Z)/0:0)
Species: Homo sapiens
Database: Harmonizome dataset HMDB Metabolites of Enzymes
Link: http://www.hmdb.ca/metabolites/HMDB07337
Set type: metabolite
Association: protein-metabolite associations by manual literature curation
Measurement: association by literature curation

Genes (120):
- AGK (acylglycerol kinase)
- AKAP13 (A-kinase anchoring protein 13)
- ARAF (A-Raf proto-oncogene, serine/threonine kinase)
- ARHGAP29 (Rho GTPase activating protein 29)
- ARHGAP45 (Rho GTPase activating protein 45)
- ARHGEF2 (Rho/Rac guanine nucleotide exchange factor 2)
- ARHGEF28 (Rho guanine nucleotide exchange factor 28)
- AWAT1 (acyl-CoA wax alcohol acyltransferase 1)
- AWAT2 (acyl-CoA wax alcohol acyltransferase 2)
- BRAF (B-Raf proto-oncogene, serine/threonine kinase)
- CDC42BPA (CDC42 binding protein kinase alpha)
- CDC42BPB (CDC42 binding protein kinase beta)
- CDC42BPG (CDC42 binding protein kinase gamma)
- CDIPT (CDP-diacylglycerol--inositol 3-phosphatidyltransferase)
- CDS1 (CDP-diacylglycerol synthase 1)
- CDS2 (CDP-diacylglycerol synthase 2)
- CEL (carboxyl ester lipase)
- CHN1 (chimerin 1)
- CHN2 (chimerin 2)
- CHPT1 (choline phosphotransferase 1)
- CIT (citron rho-interacting serine/threonine kinase)
- DAGLA (diacylglycerol lipase alpha)
- DAGLB (diacylglycerol lipase beta)
- DEF8 (differentially expressed in FDCP 8 homolog)
- DGAT1 (diacylglycerol O-acyltransferase 1)
- DGAT2 (diacylglycerol O-acyltransferase 2)
- DGAT2L6 (diacylglycerol O-acyltransferase 2 like 6)
- DGKA (diacylglycerol kinase alpha)
- DGKB (diacylglycerol kinase beta)
- DGKD (diacylglycerol kinase delta)
- DGKE (diacylglycerol kinase epsilon)
- DGKG (diacylglycerol kinase gamma)
- DGKH (diacylglycerol kinase eta)
- DGKI (diacylglycerol kinase iota)
- DGKK (diacylglycerol kinase kappa)
- DGKQ (diacylglycerol kinase theta)
- DGKZ (diacylglycerol kinase zeta)
- GAL3ST1 (galactose-3-O-sulfotransferase 1)
- GMIP (GEM interacting protein)
- KSR1 (kinase suppressor of ras 1)
- KSR2 (kinase suppressor of ras 2)
- LIPC (lipase C, hepatic type)
- LIPE (lipase E, hormone sensitive type)
- LIPF (lipase F, gastric type)
- LIPG (lipase G, endothelial type)
- LPL (lipoprotein lipase)
- MOGAT1 (monoacylglycerol O-acyltransferase 1)
- MOGAT2 (monoacylglycerol O-acyltransferase 2)
- MOGAT3 (monoacylglycerol O-acyltransferase 3)
- MYO9A (myosin IXA)
- MYO9B (myosin IXB)
- PCYT1A (phosphate cytidylyltransferase 1A, choline)
- PDZD8 (PDZ domain containing 8)
- PGS1 (phosphatidylglycerophosphate synthase 1)
- PITPNM1 (phosphatidylinositol transfer protein membrane associated 1)
- PLCB1 (phospholipase C beta 1)
- PLCB2 (phospholipase C beta 2)
- PLCB3 (phospholipase C beta 3)
- PLCB4 (phospholipase C beta 4)
- PLCD1 (phospholipase C delta 1)
- PLCD3 (phospholipase C delta 3)
- PLCD4 (phospholipase C delta 4)
- PLCE1 (phospholipase C epsilon 1)
- PLCG1 (phospholipase C gamma 1)
- PLCG2 (phospholipase C gamma 2)
- PLCH1 (phospholipase C eta 1)
- PLCH2 (phospholipase C eta 2)
- PLCZ1 (phospholipase C zeta 1)
- PLEKHM1 (pleckstrin homology and RUN domain containing M1)
- PLEKHM1P1 (pleckstrin homology and RUN domain containing M1 pseudogene 1)
- PLEKHM3 (pleckstrin homology domain containing M3)
- PLPP1 (phospholipid phosphatase 1)
- PLPP2 (phospholipid phosphatase 2)
- PLPP3 (phospholipid phosphatase 3)
- PNLIP (pancreatic lipase)
- PNLIPRP1 (pancreatic lipase related protein 1)
- PNLIPRP2 (pancreatic lipase related protein 2 (gene/pseudogene))
- PNLIPRP3 (pancreatic lipase related protein 3)
- PNPLA2 (patatin like domain 2, triacylglycerol lipase)
- PNPLA3 (patatin like domain 3, 1-acylglycerol-3-phosphate O-acyltransferase)
- PNPLA4 (patatin like domain 4, phospholipase and triacylglycerol lipase)
- PRKCA (protein kinase C alpha)
- PRKCB (protein kinase C beta)
- PRKCD (protein kinase C delta)
- PRKCE (protein kinase C epsilon)
- PRKCG (protein kinase C gamma)
- PRKCH (protein kinase C eta)
- PRKCI (protein kinase C iota)
- PRKCQ (protein kinase C theta)
- PRKCZ (protein kinase C zeta)
- PRKD1 (protein kinase D1)
- PRKD2 (protein kinase D2)
- PRKD3 (protein kinase D3)
- RACGAP1 (Rac GTPase activating protein 1)
- RAF1 (Raf-1 proto-oncogene, serine/threonine kinase)
- RAPGEF2 (Rap guanine nucleotide exchange factor 2)
- RASGRP1 (RAS guanyl releasing protein 1)
- RASGRP2 (RAS guanyl releasing protein 2)
- RASGRP3 (RAS guanyl releasing protein 3)
- RASGRP4 (RAS guanyl releasing protein 4)
- RASSF1 (Ras association domain family member 1)
- RASSF5 (Ras association domain family member 5)
- ROCK1 (Rho associated coiled-coil containing protein kinase 1)
- ROCK2 (Rho associated coiled-coil containing protein kinase 2)
- SGMS1 (sphingomyelin synthase 1)
- SGMS2 (sphingomyelin synthase 2)
- SNTG1 (syntrophin gamma 1)
- STAC (SH3 and cysteine rich domain)
- STAC2 (SH3 and cysteine rich domain 2)
- STAC3 (SH3 and cysteine rich domain 3)
- TNS2 (tensin 2)
- TRPC3 (transient receptor potential cation channel subfamily C member 3)
- TRPC6 (transient receptor potential cation channel subfamily C member 6)
- TRPC7 (transient receptor potential cation channel subfamily C member 7)
- UNC13A (unc-13 homolog A)
- UNC13B (unc-13 homolog B)
- UNC13C (unc-13 homolog C)
- VAV1 (vav guanine nucleotide exchange factor 1)
- VAV2 (vav guanine nucleotide exchange factor 2)
- VAV3 (vav guanine nucleotide exchange factor 3)
